Structure: red sensitive photoreceptor cell
Species: Danio rerio
Database: Alliance of Genome Resources curated wild-type expression
Identifier: ZFA:0009224
Synonyms: red sensitive photoreceptor cells
Parent terms: is a photopic photoreceptor cell
Aspect: zebrafish anatomy

Genes expressed here (7):
- arr3a (arrestin 3a, retinal (X-arrestin)): (Larval:Protruding-mouth, RNA in situ) PMID:39531499; (Larval:Day 4, RNA-seq) PMID:39531499
- clocka (clock circadian regulator a): (Larval:Day 6, RT-PCR) PMID:18687681
- opn1lw1 (opsin 1 (cone pigments), long-wave-sensitive, 1): (Larval:Protruding-mouth, RNA in situ) PMID:24627485; (Larval:Protruding-mouth, RNA in situ) PMID:25541501; 4 more
- opn1lw2 (opsin 1 (cone pigments), long-wave-sensitive, 2): (Adult, RNA in situ) PMID:26180064
- per3 (period circadian clock 3): (Larval:Day 6, RT-PCR) PMID:18687681
- samd7 (sterile alpha motif domain containing 7): (Larval:Day 4, RNA-seq) PMID:39531499
- slc1a2a (solute carrier family 1 member 2a): (Adult, immunohistochemistry) PMID:28612046
